# regulation of neuroinflammatory response

Organism: Homo sapiens
Source: Harmonizome dataset GO Biological Process Annotations 2023
Set type: biological process
Association: gene-biological process associations from curated gene annotations
Measurement: association by literature curation

Genes (20):
CD200, CD200R1, DAGLA, IGF1, IL18, IL1B, IL33, IL4, IL6, MMP3, MMP8, MMP9, NR1D1, NUPR1, PLCG2, PTGS2, SPHK1, TNF, TNFRSF1B, TREM2

Link: http://amigo.geneontology.org/amigo/term/GO_0150077
